Disease: dystonia 27
Species: Xenopus tropicalis
Database: Alliance of Genome Resources disease annotations
Description: A segmental dystonia characterized by autosomal recessive inheritance of segmental isolated dystonia mainly affecting the craniocervical region and upper limbs with onset in the first 2 decades of life that has material basis in autosomal recessive inheritance of compound heterozygous mutation in the collagen type VI alpha-3 gene on chromosome 2q37.
Identifier: DOID:0090050
Synonyms: AUTOSOMAL RECESSIVE DISTAL HEREDITARY MOTOR NEUROPATHY; DYT27
Parent terms: is a autosomal recessive disease; is a segmental dystonia; is a Collagen VI-related Myopathy
Evidence codes: IEA electronic annotation

Associated genes (1):
- col6a3 (collagen type VI alpha 3 chain): implicated via orthology, IEA based on COL6A3 (Hsa)
